Gene list: RCM-1 [Human ESC]
Species: Homo sapiens
Database: Enrichr library DepMap WG CRISPR Screens Sanger CellLines 2019
Set type: genes whose CRISPR knockout reduces the fitness of a cancer cell line
Resource: https://depmap.org/

Genes (343):
ABCA6, ACAP2, ACOT9, ACTB, ACTR8, AGR3, AK9, AMY1B, ANGPTL3, ANKRD36, AP3S1, APOBEC4, ARHGAP11A, ARHGAP42, ARHGEF35, ARL5A, ARPC1A, ART3, ASH2L, ATL2, ATP5PB, ATP5PD, AZI2, BAZ1B, BMI1,
BOLA3, BORA, BRMS1L, BTAF1, C1D, C1GALT1C1, C1orf146, C1orf87, C4BPB, C8orf44, CAD, CCAR1, CCDC102B, CCDC152, CCDC90B, CCNC, CCNT2, CD86, CDK4, CDK8, CDKL4, CDS2, CENATAC, CENPU, CEP104,
CETN3, CFAP20, CFL1, CFLAR, CHAC2, CHD4, CHKA, CHORDC1, CIAO2A, CMC1, CNOT9, COMMD8, COX7C, CPSF4, CRIPTO, CS, CT45A5, CTAG1A, CTAG1B, CTDSPL2, CTPS1, CYCS, DCTN4, DDX1, DDX42,
DEFA4, DEFB103B, DEFB106B, DEFB114, DEFB123, DEFB125, DEFB129, DEFB4A, DMRTC1, DNAAF10, DNAJC16, DNAJC9, DPAGT1, DPM1, DPY19L4, DSTN, DYNLL1, EFR3A, EGFR, ELOVL4, ELP2, ELP5, EMC3, EMC7, EOLA2,
EP400, EXTL2, F8A3, F9, FAAP24, FADD, FAM177B, FAM50A, FAR2, FASN, FDPS, FERMT1, FKBP3, FTH1, FTSJ3, GAGE12H, GET1, GET3, GFM1, GK, GKAP1, GLRX5, GLUL, GML, GNAQ,
GOLGA8M, GSAP, GTF2H4, GTF2IRD2, GTF3C3, GTF3C4, H2AX, H2BC5, H3C1, HEMGN, HEPN1, HGF, HIGD1A, HIRA, HMGN5, HMMR, HNF1A, HNF4A, HNRNPA1L2, HSBP1, HSF2, HSP90B1, HYOU1, IER3IP1, IFNA13,
IFNL2, IL18, IL7, ILK, IPMK, ISCA1, KANSL1, KCNH7, KCTD10, KDELR3, KDM5C, KIF14, KLF5, KMT2D, KPNA4, KRAS, KRTAP9-6, KRTAP9-8, KXD1, LCA5L, LCE2B, LEMD2, LETMD1, LIAS, LIMS4,
LIN28B, LIPT1, LYRM2, MAP3K2, MBTPS1, MCMDC2, MED23, METTL15, MGAT4A, MICOS10, MNAT1, MOB4, MPP7, MRPL27, MRPL47, MT1H, MTA2, MTA3, MTAP, MTHFD2L, MTRF1, MUC20, MVD, N4BP2, NACA,
NAMPT, NASP, NBAS, NCKAP1, NDOR1, NDUFA1, NDUFA8, NDUFA9, NEFM, NEK2, NFYB, NOP53, NSMCE2, NUFIP2, NXF2, PALS2, PCDHB14, PDCL2, PDHB, PFAS, PFN1, PHF20, PHGR1, PIGB, PIK3CA,
PIK3R4, PMS1, PPP1R13B, PPP1R15B, PPP2CA, PPP4R2, PRAMEF11, PRCC, PRDX3, PREPL, PRKAR2A, PSMC5, PSMG1, PTMA, PTPN20, PTRH2, QRSL1, RAB10, RAB28, RAB6A, RAD9A, RAF1, RAP1A, RAP1B, RASSF3,
RBM48, RBM5, RCN2, RFK, RGPD2, RGS13, RIC1, RIMKLB, RNASEK, RNF128, RNF4, RPAIN, RPRD1B, RRAGC, RTL8A, SAMD9L, SART1, SDHB, SEC24B, SERP1, SFR1, SHOC2, SKA3, SKAP2, SLITRK2,
SLTM, SMAD4, SMAGP, SMS, SNAP23, SNX13, SOD2, SPANXA2, SPMIP10, SRC, SREK1, SREK1IP1, ST3GAL6, STIL, STK3, STN1, STXBP3, STXBP4, SUZ12, SYCP3, TAX1BP1, TBL1XR1, TCEAL7, TCEAL9, TCERG1,
TCF7L2, TCP11X2, TDP2, TIMMDC1, TMSB15A, TMTC3, TOM1L2, TRAF7, TVP23C, TYMS, UBA6, UBE2N, UBXN2B, UCHL5, UGT1A6, UGT1A9, UQCRQ, URM1, VMA22, VPS16, VPS4B, VPS53, WDR48, WDR7, WFDC13,
YEATS4, YY1, ZFP14, ZNF221, ZNF235, ZNF267, ZNF345, ZNF461, ZNF486, ZNF519, ZNF569, ZNF705D, ZNF716, ZNF730, ZNF83, ZNF844, ZNF85, ZRSR2
